GO term: left/right pattern formation
Species: Homo sapiens
Database: Gene Ontology annotations
Description: The pattern specification process that results in the subdivision of the left/right axis in space to define an area or volume in which specific patterns of cell differentiation will take place or in which cells interpret a specific environment.
Identifier: GO:0060972
Parent terms: is a regionalization
Child terms with annotated genes: determination of left/right symmetry (85); embryonic heart tube left/right pattern formation (4); left/right axis specification (8)
Aspect: biological process
Evidence codes: IBA biological aspect of ancestor; IEA electronic annotation; IMP mutant phenotype

Genes annotated directly (3):
- ZIC3 (Zic family zinc finger 3): involved in, IEA
- DNAAF1 (dynein axonemal assembly factor 1): involved in, IMP PMID:19944400
- MEGF8 (multiple EGF like domains 8): involved in, IMP PMID:23063620; IBA; IEA

Further genes annotated to more specific terms (83):
APLNR, ARL6, ASB2, BBS4, BBS5, BBS7, BICC1, CCDC39, CCDC40, CER1, CFAP45, CFAP52, CFAP53, CFC1, CFC1B, CIROP, CIROZ, CITED2, CNOT3, CRIPTO, CRIPTO3, DAND5, DAW1, DLL1, DNAAF11,
DNAAF19, DNAAF4, DNAH11, DNAH5, DNAI1, DNAI2, DVL1, DVL2, ENG, ENKUR, FOLR1, FOXH1, FOXJ1, FOXN4, GALNT11, GATA4, HAND1, IFT122, IHH, KIF3B, LEFTY1, MEF2C, MESP1, MICAL2, MKKS,
MMP21, NCLN, NDRG4, NEK8, NKX2-5, NODAL, NOMO3, NOTCH1, NOTCH2, NPHP3, ODAD2, ODAD3, ODAD4, OFD1, PIERCE1, PIERCE2, PITX2, PKD1L1, PKD2, RFX3, SETDB2, SHH, SMAD2, SMO, SOX17,
SOX18, SRF, STIL, TBX1, TBX2, TBX20, TGFBR2, VANGL2
